Organism: Schizosaccharomyces pombe
Source: Gene Ontology annotations
Aspect: biological process
Evidence codes: IMP mutant phenotype

Genes annotated directly (2):
- skb1 (protein arginine N-methyltransferase Skb1): involved in, IMP PMID:25009287
- slf1 (protein Slf1): involved in, IMP PMID:25009287

GO term: lateral cortical node assembly
The aggregation, arrangement and bonding together of a set of components to form a lateral cortical node.
Identifier: GO:1903359
Synonyms: lateral cortical node formation; Skb1-containing cortical node assembly; Skb1-containing cortical node formation
Parent terms: is a protein-containing complex assembly
